Gene set: Familial prostate cancer
Species: Homo sapiens
Database: Enrichr library Rare Diseases GeneRIF Gene Lists
Set type: genes associated with a disease
Resource: https://www.ncbi.nlm.nih.gov/gene/about-generif

Genes (132):
TPD52, TNF, AR, CYP17A1, RHOC, VEGFA, CDH1, HOXB13, RASSF1, PTK2, PTHLH, SNAI2, SERPINB5, ELAC2, PSCA, HIF1A, SPDEF, AKT1, TSPY1, PRDX1, E2F1, GSTP1, PIM1, ITGB1, TLR1,
PEBP1, PCA3, ESR2, SEPTIN9, DAB2IP, CYP1B1, ESR1, KLK10, VDR, MSMB, KLK11, BCL2, CDKN1A, ERG, KLK15, KLK4, SNAI1, TMPRSS2, ID1, KLK5, MMP2, SPOP, LHB, IL6, CYP3A4,
OGG1, EGR1, GDF15, GSTM1, CYP24A1, SLC22A3, MAPK8, MSR1, BIRC5, GSTT1, KLK2, ADAM9, RNASEL, TLR6, EPHA2, ETV1, ETS1, TGFB1, MCL1, CD82, ERBB3, TP53, FGFR4, TLR10, HNF1B,
CAV1, HSD3B1, FOXA1, TP63, WASF3, IGFBP3, ARL11, KLK6, CYP1A1, ETV4, SLCO1B3, UGT2B17, KLK3, TNFSF10, SRD5A2, AKR1C3, COMT, JUN, PAK1, CCND1, CHEK2, AMACR, EZH2, EGFR, NCOA3,
EPHB2, TLR4, STAT3, IL24, YBX1, PRKD1, SRC, MTOR, BRCA1, CDKN1B, MMP1, NKX3-1, CXCR4, PALB2, TRPM8, CTNNB1, GSK3B, CSK, IGF1, UGT2B15, TGM4, NFKB1, MUTYH, ERBB2, MMP9,
CYP19A1, BRCA2, KLK14, NBN, PTEN, REG4, PIK3CA
